Serratia marcescens: curated Gene Ontology annotations
Source: UniProt-GOA
Evidence codes: EXP inferred from experiment; IDA direct assay; IMP mutant phenotype; IPI physical interaction; ISS sequence or structural similarity

L-lysine biosynthetic process (biological process, GO:0009085)
- thrA (Bifunctional aspartokinase/homoserine dehydrogenase 1): involved in, ISS

L-methionine biosynthetic process (biological process, GO:0071265)
- thrA: involved in, ISS

L-threonine biosynthetic process (biological process, GO:0009088)
- thrA: involved in, ISS

antibiotic biosynthetic process (biological process, GO:0017000)
- pigC (Prodigiosin synthesizing transferase PigC): involved in, IDA PMID:18401499
- pigD (Thiamine diphosphate dependent-3-acetyloctanal synthase PigD): involved in, ISS

antibiotic catabolic process (biological process, GO:0017001)
- P52699 (Metallo-beta-lactamase IMP-1): involved in, IDA PMID:8141584

biotin biosynthetic process (biological process, GO:0009102)
- bioH (Pimeloyl-[acyl-carrier protein] methyl ester esterase): involved in, IDA PMID:12527210

chitin catabolic process (biological process, GO:0006032)
- gbpA (Chitin-binding type-4 domain-containing protein): involved in, IDA PMID:15929981

negative regulation of gene expression (biological process, GO:0010629)
- phoU (Phosphate-specific transport system accessory protein PhoU): involved in, ISS

negative regulation of phosphate metabolic process (biological process, GO:0045936)
- phoU: involved in, ISS

negative regulation of phosphate transmembrane transport (biological process, GO:2000186)
- phoU: involved in, ISS

proteolysis (biological process, GO:0006508)
- P23694 (Serralysin): involved in, IDA PMID:16391997

response to antibiotic (biological process, GO:0046677)
- Q54441 (Aminoglycoside N(6')-acetyltransferase type 1): involved in, IDA PMID:1354954
- aacA4 (Aminoglycoside N(6')-acetyltransferase type 1): involved in, IDA PMID:2824444

symbiont-mediated killing of host cell (biological process, GO:0001907)
- P23694: involved in, IDA PMID:16391997

tetrahydrofolate biosynthetic process (biological process, GO:0046654)
- pabA (Aminodeoxychorismate synthase component 2): involved in, ISS

cytoplasm (cellular component, GO:0005737)
- phoU: located in, ISS
- dnaN (Beta sliding clamp): located in, ISS

extracellular region (cellular component, GO:0005576)
- P23694: located in, IDA PMID:16391997
- CBP21 (AA10 family lytic polysaccharide monooxygenase CBP21): located in, EXP PMID:9501524

plasma membrane (cellular component, GO:0005886)
- damX (Cell division protein DamX): located in, ISS
- dcuA (C4-dicarboxylate transporter DcuA): located in, ISS

(S,S)-butanediol dehydrogenase activity (molecular function, GO:0047512)
- budC (Meso-2,3-butanediol dehydrogenase): enables, EXP PMID:23666479

NAD binding (molecular function, GO:0051287)
- gap (Glyceraldehyde-3-phosphate dehydrogenase): enables, ISS

NAD+ binding (molecular function, GO:0070403)
- thrA: enables, ISS

aminodeoxychorismate synthase activity (molecular function, GO:0046820)
- pabA: enables, ISS

aminoglycoside 6'-N-acetyltransferase activity (molecular function, GO:0047663)
- Q54441: enables, IDA PMID:1354954
- aacA4: enables, IDA PMID:2824444

aspartate ammonia-lyase activity (molecular function, GO:0008797)
- aspA (Aspartate ammonia-lyase): enables, ISS

aspartate kinase activity (molecular function, GO:0004072)
- thrA: enables, ISS

beta-lactamase activity (molecular function, GO:0008800)
- SME-1 (Beta-lactamase SME-1): enables, EXP PMID:11036019; enables, EXP PMID:8092824
- classC beta-lactamase (Beta-lactamase): enables, IMP PMID:9449282
- P52699: enables, IDA PMID:8141584; enables, EXP PMID:15892033; enables, EXP PMID:10898670

calcium ion binding (molecular function, GO:0005509)
- P23694: enables, IDA PMID:16391997

carboxylic ester hydrolase activity (molecular function, GO:0052689)
- bioH: enables, ISS

chitinase activity (molecular function, GO:0004568)
- chiC1 (chitinase): enables, IDA PMID:12092818

diacetyl reductase ((S)-acetoin forming) (NAD+) activity (molecular function, GO:0052588)
- budC: enables, EXP PMID:23666479

exopolyphosphatase activity (molecular function, GO:0004309)
- ppx (Exopolyphosphatase): enables, IDA PMID:16598824

glyceraldehyde-3-phosphate dehydrogenase (NAD+) (phosphorylating) activity (molecular function, GO:0004365)
- gap: enables, ISS

homoserine dehydrogenase activity (molecular function, GO:0004412)
- thrA: enables, ISS

mercury (II) reductase (NADP+) activity (molecular function, GO:0016152)
- merA (Mercuric reductase): enables, ISS

metalloendopeptidase activity (molecular function, GO:0004222)
- P23694: enables, IDA PMID:41564131; enables, IDA PMID:16391997

polyphosphate kinase activity (molecular function, GO:0008976)
- ppk (Polyphosphate kinase): enables, IDA PMID:16598824

protein binding (molecular function, GO:0005515)
- hasR (Secretin/TonB short N-terminal domain-containing protein): enables, IPI with UniProtKB:Q54450 PMID:17483227; enables, IPI with UniProtKB:Q54450 PMID:19144921
- trpE (Anthranilate synthase component 1): enables, IPI with UniProtKB:P00900 PMID:11371633
- hasA (Hemophore HasA): enables, IPI with UniProtKB:Q79AD2 PMID:17483227; enables, IPI with UniProtKB:Q79AD2 PMID:19144921
- trpG (Anthranilate synthase component 2): enables, IPI with UniProtKB:P00897 PMID:11371633

protein homodimerization activity (molecular function, GO:0042803)
- phoU: enables, ISS

site-specific DNA-methyltransferase (cytosine-N4-specific) activity (molecular function, GO:0015667)
- smaIM (Type II methyltransferase M.SmaI): enables, EXP PMID:2251121

succinate:fumarate antiporter activity (molecular function, GO:0005469)
- dcuA: enables, ISS

thiamine pyrophosphate binding (molecular function, GO:0030976)
- pigD: enables, IDA PMID:20669204

toxin activity (molecular function, GO:0090729)
- P23694: enables, IDA PMID:16391997

transferase activity (molecular function, GO:0016740)
- pigC: enables, IDA PMID:18401499

transketolase or transaldolase activity (molecular function, GO:0016744)
- pigD: enables, IDA PMID:20669204

transmembrane protein transporter activity (molecular function, GO:0008320)
- shlB (Hemolysin transporter protein ShlB): enables, IMP PMID:11100827

type II site-specific deoxyribonuclease activity (molecular function, GO:0009036)
- smaIR (Type II restriction enzyme SmaI): enables, EXP PMID:2690008

zinc ion binding (molecular function, GO:0008270)
- P23694: enables, IDA PMID:16391997
- P52699: enables, IDA PMID:26482303
